Compound: pentazocine
Species: Homo sapiens
Database: DrugCentral

Targets (4):
- OPRD1 (opioid receptor delta 1): pEC50 7.307; gpcr
- OPRK1 (opioid receptor kappa 1): pKi 8.658; gpcr
- OPRM1 (opioid receptor mu 1): pKi 8.409; gpcr
- SIGMAR1 (sigma receptor chaperone 1): modulator; mechanism of action; pEC50 8.76; membrane receptor
